Trmt112 (tRNA methyltransferase 11-2)
Mus musculus, ChIP-Atlas target genes

Method: ChIP-seq peaks within 1 kb of the transcription start site, averaged over public experiments; at most 1,000 genes are listed

Genes ranked by mean peak score (1000):
Asmt, Agbl5, Sspn, Ctnna3, Ilf2, Sfi1, Dux, Gm21190, Prmt5, Mterf1a, Gm51573, Rrs1, Knl1, Zfp978, Mterf1b, Sacm1l, Rbm33, Hadhb, Hadha, Preb, Speer4c1, Gm3667, Selenoi, Gm7347, Spata31e2,
Psmb3, Hjurp, Gm21083, A730008H23Rik, Smarca5, Gm3739, H2bc6, Gm10220, H4c1, Ost4, Cyp51, Ndufs7, Smarcc2, Steap4, Nup42, Potefam3b, Potefam3e, Lta4h, H4c12, Nrbp1, Gm3752, Insig1, Steap1, Ube3c, Ppm1g,
Zfp512, Epb41l2, Slc25a40, Dbf4, Polg, Gtf3c2, Pikfyve, Paxip1, Idh1, H2bc4, H2ac6, Lsm6, Orc5, Zfp804b, Pabir1, Tia1, Rundc3b, P4ha1, H3c2, Fam185a, Ccdc146, Asnsd1, Asdurf, Akap13, Abcb1b,
Arl4a, H3c13, H2bc18, Gm2237, Tmem60, Phtf2, 2610042L04Rik, Zfc3h1, Thap2, Klhl7, Eif3a, Steap2, Napepld, Mboat2, Zfp984, Strn, Azin1, Rnf32, Brd10, Tfb1m, Rrm2b, Lrrd1, Cep192, Gtpbp10, Dynlt2a2,
Dynlt2a3, Ermardl2, Rps29, Gatad1, Xrcc2, Rbks, Fam133b, Babam2, Ube2k, Smim14, Grm3, Mapre3, Krit1, Ankib1, Ssb, Rasgef1b, Rad21, Pja2, Pdlim5, Ncapg, Mpp7, Lipa, Gm10406, Fam204a, Clock,
Baz2b, Vamp9, Sri, Fbxo31, Akap9, Rab11fip2, Ppa1, Cldn12, Cfap418, Zfp518a, Tsga10, Tcte3, Sowahc, Slc5a6, Septin10, Ermard, Atraid, H4c18, Ddx59, Kmt2c, Gda, Fcho2, Desi2, Zfp985, Trpc1,
Tomm20, Tnfrsf21, Plaa, Nol8, H3c3, Fut8, Cenpp, Abhd10, Plpp6, Fhip1b, Spata6l, Znhit6, Uchl5, Ubr4, Ro60, Xrn2, Fnta, Dennd10, Cacul1, Zfand5, Tomm7, Mtdh, Rc3h1, Cep78, Slf2,
H3c10, H2bc13, H2ac13, Yeats2, Tiprl, Spg7, Slx4ip, Rbm4b, Rbm48, Rab18, Pex1, Pdhx, Mkks, Megf9, Jak2, Gpr155, Cetn3, Arih1, Apip, Aftph, Saysd1, Ift46, Tcea1, Rassf6, Psmc2,
Nub1, Klhl24, Hnrnpd, Mtfr1, Mmaa, Lig4, Specc1l, Nck1, Mrpl17, Kbtbd2, H3c4, Hmgcs1, Agpat5, Ube2t, Tbc1d12, Rab33b, Mocs2, H3c11, Crot, Ap1ar, Zdhhc20, Tmem245, Pgap2, Nup98, Insl6,
Sfr1, Septin2, Ppp2r5c, Hdlbp, Gsap, Cad, Tlk2, Notch2, Btrc, Acbd3, Zfp991, Zfp959, Zcchc17, Yipf5, Trmt10a, Snx14, Snrnp40, Rock1, Ranbp2, Psen1, Pclo, Mttp, Mfsd8, Itprid2, Hspa4l,
Hnrnpm, Zfp268, Faf1, Dpysl3, Cul1, Cisd2, Cep350, Caprin2, Bloc1s6, Asxl1, Ahr, Uxs1, Ostc, Aasdh, Tvp23b, Rgl1, Pwwp2a, Ptp4a1, Pdp1, Opn3, Kat7, Gmeb2, Dtx4, Capza1, Arpc5,
Oser1, Slc16a10, Selenot, Rtn3, Patl1, Lcorl, Cdc37l1, Zmym4, Nrip1, Itfg2, Gpam, Ermardl1, Fam91a1, Arhgef37, Prdx3, Nfat5, Fgl2, Snx17, Sipa1l2, Ric1, Kbtbd7, H2bc8, H2ac8, Eif2b4, Cdk17,
Abhd17b, 1110059E24Rik, Zfp433, Wars2, Usp32, Trp53bp1, Tomm70a, Tmem70, Ssbp1, Smarce1, Slc31a1, Sgo1, Pgm2l1, Perp, Pcbp2, Mmadhc, Lysmd3, Lypla1, Kif15, Ing3, Hif1a, Gtf3c3, Gm32687, Glcci1, Gbe1,
Fkbp15, Fbxo8, Fbxl5, Fbxl3, Esd, Emc7, Dck, Copg2, Cfap299, Cep44, Cep135, Cat, Arhgap29, Arf4, Appl1, Akap10, 1110059G10Rik, Sgms1, Sdhc, Mpz, Lmbr1, Heatr5b, Gpatch11, Avl9, Arln,
Tuft1, Taf4b, Smap2, Rabgap1l, Pip4p1, Insig2, Dnajc3, Dnajc2, Cd55, Aph1c, Adam10, Vps13a, Srpk2, Rap1gds1, Pprc1, Mtmr14, Fxr2, D030056L22Rik, Zmynd11, Nmd3, Lrba, Fra10ac1, Hycc1, Cep55, Sp110,
Pkp2, Peak1, Hmg20a, Cop1, Wbp11, Slirp, Ralgapb, Nrp, Mkln1, Crebzf, BC049715, Alkbh1, Actr3, Wipi1, Trip13, Myo6, Flnb, Brd9, BC048403, Akap1, Abcf2, Zw10, Zfp266, Ythdc1, Wdpcp,
Vopp1, Umad1, Ube2g1, Trpm7, Tmem243, Tmem106b, Tex30, Tdp2, Srsf11, Srfbp1, Senp8, Sdhaf3, Rps20, Rpa3, Ripk2, Rgs2, Rb1cc1, Ranbp6, Psip1, Pot1a, Pik3c2a, Pi4k2b, Phtf1, Pgk1, Pcnx4,
Orc4, Nup153, Myo9a, Msmo1, Mphosph8, Mdh1, Mbd5, Larp4b, Kbtbd6, Immp2l, Ibtk, Gpatch8, Esco2, Dnah7b, Copb2, Clpx, Cenpa, Btbd10, Acot13, Trappc2b, Rnf2, Ralgapa2, Nsfl1c, Ndel1, Kmt2e,
Klhl9, Gspt1, Stil, Rasal2, Nek11, Hells, Cacybp, Aste1, 2310061I04Rik, Rpl21, Pde5a, Pbrm1, Npat, Nfrkb, Macir, Diaph1, Bbs2, Atm, Zswim9, Txndc9, Sft2d1, Lig1, Fbxl13, Eif5b, Dusp16,
Ddhd2, Canx, Armc10, Tmem123, Tbccd1, Srsf7, Snupn, Rab14, Ppfibp1, Nudc, Mtch2, Hoxd13, Edem3, Dynlt1b, Dnajc13, Dnajb11, Cemip2, Zdhhc16, Zcchc7, Vcp, Timm21, Rnf149, Rad23b, H2ac19, H2ac18,
Got1, Fbxo15, Exosc1, Dhdds, Ctnna1, Atrnl1, Add3, Tanc1, Smndc1, Rfxap, Hspe1, Hspd1, Cfap69, Ccnt2, Actr3b, Aco1, Bltp2, Zbtb21, Trmt6, Tbca, Polr3e, Pld3, Mcm8, Kif3a, Cd2ap,
2310022A10Rik, Zranb2, Zfyve16, Zfp961, Zfp438, Zc3hav1l, Ythdf3, Wdr12, Usp14, Ube3a, Ube2j2, Spcs3, Afg2a, Skap2, Sesn1, Septin7, Sdhaf2, Rtraf, Rtf1, Rnf38, Rbm39, Rbm14, Rab22a, Psme4, Ppp1cb,
Polg2, Pde7a, Nudt6, Nsun6, Nsmaf, Nras, Lzts1, Lyrm4, Lnpk, Lars2, Habp4, H1f2, Gm21992, Fars2, Eloc, Dicer1, Ddx1, Cpsf7, Cplane1, Cdk14, Cdc73, Cdc14b, Cct4, Ccdc91, Carf,
Blmh, Bbs10, Arl5b, Alkbh3, Aldh3a2, Acp1, Rab6a, Pts, Map3k8, Lrp12, Tmem126a, Pxk, Npm1, Mrpl45, Luc7l, Frmd4b, Eps8, Dars1, Cdip1, Abi1, Zfp91, Trp53bp2, Tmem216, Sarnp, Raly,
Pnrc1, Pfkfb2, Ormdl2, Nhlrc2, Saxo6, Lpxn, Galnt1, Dstn, Dclre1a, Cpeb4, Ubfd1, Tut7, Ttc9c, Topors, Tzmp1, Smc3, Lrrfip2, Hnrnpul2, Gatad2a, Ears2, Dek, Cul2, Carnmt1, Trub1, Smurf2,
Rsbn1l, Rfk, Poli, Nbeal1, Mrps18c, Mon1a, Marchf5, Helq, Golga7, Entpd7, Cpeb3, Clk1, Atg10, Atad2b, Armh3, Ahcyl1, Srprb, Ptpn12, Lcor, Dguok, Cnbp, Ywhaq, Ywhab, Xpc, Tnks2,
Tmem131, Terf2, Stat1, Oxnad1, Nck2, Lsm3, Pofut4, Fer, Dph3, Cdk6, Aig1, Zranb1, Zgrf1, Zfyve9, Zfp638, Zfp322a, Zfp148, Zbtb26, Vcl, Vamp3, Usp47, Uqcrfs1, Uba6, Uba3, Tyw5,
Tgfbrap1, Tax1bp1, Stx6, Stk38l, Sppl2a, Spata6, Sltm, Slc16a1, Rpp40, Rnf14, Raph1, Rabgap1, Ppwd1, Ppp1r8, Pitpnb, Neto2, Nbea, Nat10, Mob1a, Matr3, Malsu1, Maip1, Lyst, Larp7, Klhdc10,
Hmox2, Golga5, Gng12, Mplkipl1, Fbh1, Fancl, Fam168a, Ercc6l2, Cxcl1, Cenpk, Cblb, Capza2, Samtor, Arfgef1, Ankrd16, Adss, Abca5, AW549877, AI597479, 2310057M21Rik, Zfp277, Yes1, Tmem263, Spata1, Snrpe,
Rwdd1, Rheb, Plcxd2, Slc67a2, Lrig3, H3c15, H3c14, Gng5, Fubp1, Fhl4, Dock4, Dnajb4, Cks2, Ccser2, Ccni, Atrn, 2010109A12Rik, Syncrip, Rtn4, Rpl27a, Phf5a, Otud1, Mtmr10, Ints7, Dtl,
Aco2, Zfp866, Zfand6, Trim37, Smarcc1, Slc38a1, Pcmt1, Mtnr1a, Lats1, H4c9, Etfdh, Erlin1, Dnajb6, Cdc42, Ccnj, Atad1, 4930579G24Rik, Virma, Rpn2, Rfx3, Npepps, Mroh8, Esco1, Dennd1a, Wee1,
Upf3a, Srek1, Polr3b, Pcgf5, Katnal1, Itpr1, Iqgap1, Fam237b, Etf1, Ctcf, Crebl2, Uri1, Phf10, Mzt1, Minpp1, Maml1, Cyld, Bora, Idh3a, Eif3j2, Eif3j1, Camk2d, Zswim5, Zfp870, Vrk2,
Utp15, Uqcrc2, Ubap2l, Ttk, Ttc21b, Trappc8, Tpr, Tmtc3, Tmem138, Thumpd3, Slc35a1, Serp1, Sec23b, Rps27l, Rpp30, Rpe, Rnf13, Rdx, Rdh14, Rbm6, Rbl1, Prpsap2, Prl2c4, Prl2c3, Ppp2r3a,
Polr3k, Pnpla8, Pitrm1, Pigf, Pacrgl, Osbpl1a, Odr4, Nsmce3, Ndufaf4, Ncoa4, Mtmr2, Mis12, Mettl3, Macrod2, Iws1, Ints10, Hpf1, Hectd2, Ggact, Gas2, Fbxw4, Fancf, Erap1, Eif2a, E2f6,
Derl2, Dcp1a, Cyb561a3, Cript, Crem, Cmtr2, Chmp5, Chac2, Cep290, Ccdc150, Casp8ap2, Bub1b, Bpnt2, Bag1, BC052040, Asph, Arcn1, Ankra2, Anapc10, Abce1, Ltap1, Stag1, Slc35b4, Prkar2b, Plagl1,
Nrf1, Ipo11, Garre1, Dld, Capn7, Bzw1, Arhgap12, Zfp119b, Zbtb43, Saraf, Rraga, Ppp6r3, Lcmt2, Epc1, Dpysl5, Dip2c, Dcaf1, Atad2, Mapda, Acbd5, Scyl1, Pdcd4, Nme1, Ifrd1, Hps5,
Higd1a, Gtf2h1, Fbxo42, Ero1a, Edem1, Derl1, Cnnm2, Cep83, Ccdc171, Btg1, Angel1, Tle4, Gorasp2, Dctpp1, Coq9, Ciapin1, Zbtb49, Shoc2, Rtca, Lyrm7, Lyar, Bbip1, Atp2b1, 3110040N11Rik, Snapc1,
Shld2, Rps6ka5, Rbm12, Pum1, Glud1, Cpne1, Gnaq, Eif2s1, Atp6v1d, Arid3b, Zdhhc21, Usp34, Usp25, Snrnp48, Rab32, Pcmtd1, Parl, Nup107, Nfkbiz, Nabp1, Naa15, Mff, Map3k2, Krcc1, Iqcb1,
Hnrnpf, Hipk2, Hint3, H3c6, Fam98b, Ercc6, Eed, Eaf2, Ccnl1, Braf, B4galt4, Arfip1, Bltp1, 1110004F10Rik, Zdhhc3, Thap1, Suco, Marchf3, Ly75, Inpp1, Ier5, Exosc7, Eif2s2, Srcap, Spink10,
Slc25a42, Pcf11, Fbxo38, Fam98a, Cdc7, Ccne2, Antxr2, Xpo4, Slc25a12, Slc22a5, Net1, Fntb, Abcd3, Smpd4, Prkag2, Bcl7b, Arih2, Ankhd1, Polr1d, Lnx2, Cyb5b, Vti1b, Pkm, Pias1, Tbc1d5
